Disease: Kagami-Ogata syndrome due to maternal 14q32.2 microdeletion
Species: Homo sapiens
Database: Orphanet rare diseases and associated genes
Identifier: ORPHA:254528
Parent terms: is a Partial deletion of the long arm of chromosome 14 syndrome; is a Kagami-Ogata syndrome

Associated genes (3):
- MEG3 (maternally expressed 3): role in the phenotype, PMID:18176563 PMID:24801763
- DLK1 (delta like non-canonical Notch ligand 1): role in the phenotype, PMID:18176563
- RTL1 (retrotransposon Gag like 1): role in the phenotype, PMID:18176563
